Retinal pigment epithelial cells, Eye
Homo sapiens, ScType database

Tissue: Eye

Expressed markers (19):
- ANO2 (anoctamin 2)
- BEST1 (bestrophin 1)
- BMP2 (bone morphogenetic protein 2)
- BMP4 (bone morphogenetic protein 4)
- CERKL (CERK like autophagy regulator)
- CLU (clusterin)
- EFEMP1 (EGF-like fibulin extracellular matrix protein 1)
- EZR (ezrin)
- IL4 (interleukin 4)
- KCNJ5 (potassium inwardly rectifying channel subfamily J member 5)
- MED1 (mediator complex subunit 1)
- RDH5 (retinol dehydrogenase 5)
- RGR (retinal G protein coupled receptor)
- RPE65 (retinoid isomerohydrolase RPE65)
- SBSPON (somatomedin B and thrombospondin type 1 domain containing)
- TGFBR1 (transforming growth factor beta receptor 1)
- TMEM98 (transmembrane protein 98)
- TRAF1 (TNF receptor associated factor 1)
- TTC8 (tetratricopeptide repeat domain 8)
